Organism: Homo sapiens
Source: ChEA3 tissue library, osteoblast
Content: genes co-expressed with the factor in samples of this tissue

Co-expressed genes (300):
IL1RAPL2, TSPO2, SELP, RAG1, RP11-440D17.6, NLRP5, RPL23AP15, AIFM1P1, UNC79, GAS2L1P2, KCNA2, XKR7, LGALS7B, CRNN, MTCO3P42, AC097463.1, CEACAM7, VSX2, RP11-360O19.1, TMPRSS11GP, FCER1A, ADAP1, EFCC1, ITLN2, THUMPD1P1,
BMX, AC073387.2, AMTN, MTND1P2, RP11-59E19.3, KRTAP10-7, LILRA4, CNN2P6, PUDPP2, CFC1, GUCY2GP, AMBN, FOXL2NB, FCGR2B, NR6A1, ST13P2, AC139712.2, RP11-173E2.1, VHLL, CTBP2P3, GOT1L1, OR10G3, GRAPL, ABCC8, HAO1,
ADD2, FRMD1, VAX1, PSPC1P1, APOC4, TTC39DP, CCDC33, HNRNPA1P33, RP11-10G15.4, HMGB1P30, SRD5A2, SLC25A18, RPL7AP38, HCN4, MECOM, PPP2R2C, CICP7, OR4D10, GPRC5C, RAX, PKMP4, RP11-93L14.1, RP11-114H7.2, SIGLEC6, ADGRF2P,
FEV, HTR1E, RP11-169L17.5, OR13G1, RP11-104H15.12, SCGB1A1, RP11-404K5.2, POTEA, OR4N1P, PRAMEF11, RETNLB, PON1, LILRB3, AC016908.1, ADIPOR1P2, ANKRD26P3, CRYGEP, CTC-344H19.6, CTC-394G3.2, CTD-2026D23.1, HNRNPH3P1, MTND6P25, OR1D2, OR2AJ1, OR4F14P,
OR5D13, OR7A11P, OR7E85P, OR7H1P, OR8B12, RP11-197P3.1, RP11-307N16.7, RP11-758H6.1, RP11-796L2.1, RP4-775D17.1, SDHDP1, VN1R96P, XXBAC-BPG118E17.10, RP11-815J4.5, RP1-13D10.2, TRPC2, CEP57L1P1, TEKTL1, TLR12P, RP11-420K14.1, RP11-51L5.7, RPS7P9, FRG2MP, CCDC92B, IGLL5,
SLC25A23, RPL5P7, KIR2DL3, FGL1, EIF3EP2, SALL1P1, GHRH, TGIF2LX, CYCSP35, NLRP13, RP11-726G23.2, RP11-439A17.5, AC079325.5, AP006294.2, C10orf120, CTD-3187F8.12, CYB5AP4, GLT6D1, KRTAP19-4, NMNAT1P2, NMS, OPN1MW3, OR4K6P, OR56A3, OR7A10,
PRSS38, RARRES2P3, RP11-112L18.1, RP11-447E20.1, RP11-53M11.5, RP11-548K12.9, SLC2AXP1, SPINT3, GAGE2E, KRTAP13-3, HOXB1, VIPR1, UCN3, SDK2, LYPLA2P2, RP11-96L14.8, ABCB10P3, FGD3, MOGAT2, PCNPP4, KLF2P3, SNTG1, KLK6, KLK1, KLHL33,
WNT9B, OPN5, IGLV1-44, AE000660.4, C3P1, SLCO2B1, OR2T3, SLC4A1APP2, TAS1R2, RP11-1348G14.7, MFN2, KCNJ1, CD34, HTR3A, RP11-354K4.1, KCNK16, CXCR1, RP11-321E2.6, CYP11B2, VTCN1, RP4-631H13.5, KRT33A, MAPKBP1, CCL24, RP11-692E14.1,
KCNC1, TGM6, BTF3L4P3, POU6F2, MUC12, SLC22A8, KCNK5, CH507-42P11.1, OR2AT1P, KRT18P6, CPB1, PPP1R26P4, CLCA4, MEI1, AC009237.8, JAML, ECM1P1, LPAR5, AC006116.14, CCR5, TUBA3GP, CDH22, PRSS46P, RP11-766F14.2, BSNDP4,
IGLV4-3, CTSG, RPS2P24, CNGA2, IGKV4-1, RP11-167P22.5, RP11-234B24.5, RP11-98L5.4, SLC25A1P3, PAK6, RPSAP71, ZNF488, NPY4R2, FGF22, RP11-14C10.2, CNN2P12, ADGRE3, MPPED1, OR52A4P, AMDHD1, NOP9, CSAG1, ADGRB1, SLCO1A2, DYNLL2,
KCNMB4, NKAIN3, ST6GALNAC5, NXNP1, VCX3A, RP11-341D18.5, DRD5P2, BAK1P2, NXF2, CCL14, ACTN4P2, RP11-296L22.7, TBC1D30, CKBP1, SEPHS1P6, CFAP65, LY6L, TUBB8, MTCYBP15, AC068042.1, FAM166AP5, IFNWP15, IGHV3-73, KLF3P2, KRTAP10-10,
NANOGP2, NDUFB9P3, OR10H1, OR4L1, OR8A2P, RP11-453O22.1, RP11-521P1.1, RP4-614C10.5, ZFYVE9P1, RP4-800M22.1, CACNA1S, AC005033.6, TRIM26, TUBBP5, DRD3, PPP1R16B, CNR2, RP11-432M8.12, AQP12B, SYNPO2L, ACTL7B, RP11-553E24.1, DOCK8, ACTRT1, OR2Y1

Transcription factor: PRDM12 (PR/SET domain 12)
